Organism: Homo sapiens
Source: Rat Genome Database disease ontology annotations
Evidence codes: EXP inferred from experiment; IAGP association of genotype and phenotype; ISS sequence or structural similarity

Genes annotated directly (1):
- TRPC6 (transient receptor potential cation channel subfamily C member 6): EXP from CTD; IAGP from ClinVar; IAGP from OMIM; 7 more

Disease: focal segmental glomerulosclerosis 2
A focal segmental glomerulosclerosis that has material basis in a mutation of the TRPC6 gene on chromosome 11q22.1.
Identifier: DOID:0111129
Synonyms: FSGS2; TRPC6-RELATED CONDITION; TRPC6-RELATED DISORDERS
Parent terms: is a autosomal dominant disease; is a focal segmental glomerulosclerosis
